Organism: Danio rerio
Source: Gene Ontology annotations
Aspect: biological process
Evidence codes: IBA biological aspect of ancestor; IEA electronic annotation; IGI genetic interaction; IMP mutant phenotype; ISS sequence or structural similarity

Genes annotated directly (27):
- cdh2 (cadherin 2, type 1, N-cadherin (neuronal)): acts upstream of or within, IMP PMID:12091300
- stat3 (signal transducer and activator of transcription 3 (acute-phase response factor)): acts upstream of or within, IMP PMID:16729994
- col6a3 (collagen, type VI, alpha 3): acts upstream of or within, IMP PMID:26004199
- pls3 (plastin 3 (T isoform)): acts upstream of or within, IMP PMID:22496553
- kif5c (kinesin family member 5C): involved in, IBA
- foxc1a (forkhead box C1a): acts upstream of or within, IMP PMID:25670796
- bicd1a (BICD cargo adaptor 1a): involved in, IMP PMID:31541015
- e2f7 (E2F transcription factor 7): acts upstream of or within, IGI with nrp1a, e2f8 PMID:26681691; IGI with e2f8 PMID:26681691 | involved in, IEA
- vegfaa (vascular endothelial growth factor Aa): acts upstream of or within, IGI with ZFIN:ZDB-MRPHLNO-050513-12, ZFIN:ZDB-MRPHLNO-050906-3 PMID:16110501
- plxna3 (plexin A3): acts upstream of or within, IGI with ZFIN:ZDB-MRPHLNO-051129-1, ZFIN:ZDB-MRPHLNO-070613-2 PMID:17475806; IMP PMID:17475806; IMP PMID:17699608; IMP PMID:23302694; 1 more | involved in, IBA; IEA
- e2f8 (E2F transcription factor 8): acts upstream of or within, IGI with e2f7 PMID:26681691; IGI with e2f7, nrp1a PMID:26681691 | involved in, IEA
- sema3aa (sema domain, immunoglobulin domain (Ig), short basic domain, secreted, (semaphorin) 3Aa): acts upstream of or within, IGI with ZFIN:ZDB-MRPHLNO-050906-3, ZFIN:ZDB-MRPHLNO-051129-1 PMID:16110501; IMP PMID:16452100; IGI with ZFIN:ZDB-MRPHLNO-051129-1, ZFIN:ZDB-MRPHLNO-070613-2 PMID:17475806; IMP PMID:17699608 | involved in, IBA
- nkx2.2a (NK2 homeobox 2a): acts upstream of or within, IMP PMID:18176560
- chst11 (carbohydrate sulfotransferase 11): acts upstream of or within, IMP PMID:19125692
- chrna1 (cholinergic receptor nicotinic alpha 1 subunit): acts upstream of or within, IMP PMID:15128655
- lamc3 (laminin subunit gamma 3): acts upstream of or within, IMP PMID:29417095
- chodl (chondrolectin): acts upstream of or within, IGI with ZFIN:ZDB-MRPHLNO-051026-3 PMID:24067532
- tncb (tenascin Cb): acts upstream of or within, IGI with ZFIN:ZDB-GENO-251114-3 PMID:38502691; IMP PMID:38502691
- col15a1b (collagen, type XV, alpha 1b): acts upstream of or within, IGI with ZFIN:ZDB-GENO-251114-3 PMID:38502691; IMP PMID:38502691
- smn1: acts upstream of or within, IMP PMID:24067532; IMP PMID:24218366
- scn8aa (sodium channel, voltage gated, type VIII, alpha subunit a): acts upstream of or within, IMP PMID:16943272
- ntn5 (netrin 5): involved in, IBA
- notum2 (notum pectinacetylesterase 2): acts upstream of or within, IMP PMID:23365253
- tmem41b (transmembrane protein 41B): acts upstream of or within, IMP PMID:23063131
- sema3ab (sema domain, immunoglobulin domain (Ig), short basic domain, secreted, (semaphorin) 3Ab): acts upstream of or within, IGI with ZFIN:ZDB-MRPHLNO-050513-4, ZFIN:ZDB-MRPHLNO-050906-3 PMID:16110501; IGI with ZFIN:ZDB-MRPHLNO-050513-4, ZFIN:ZDB-MRPHLNO-070613-2 PMID:17475806 | involved in, IBA
- etv5b (ETS variant transcription factor 5b): acts upstream of or within, IMP PMID:27273160
- lhx1a (LIM homeobox 1a): involved in, ISS

Further genes annotated to more specific terms (2):
rest, capn1a

GO term: motor neuron axon guidance
The process in which the migration of an axon growth cone of a motor neuron is directed to a specific target site in response to a combination of attractive and repulsive cues.
Identifier: GO:0008045
Synonyms: motoneuron axon guidance; motor axon guidance; motor axon pathfinding
Parent terms: is a axon guidance
Child terms with annotated genes: branchiomotor neuron axon guidance (2)
